Organism: Homo sapiens
Source: HGNC gene groups

Members (1):
- OXGR1

Gene group: Oxoglutarate receptor (OXGR)
Identifier: HGNC group 935
Parent terms: subgroup of G protein-coupled receptors, Class A rhodopsin-like
